C17orf78 (Homo sapiens): relations recorded in curated interaction databases

C17orf78 interacts with ATP2A3 (BioGRID) [PMID 33961781]; ATP2B1 (BioGRID) [PMID 33961781]; ATP2B2 (BioGRID) [PMID 33961781]; ATP2B3 (BioGRID) [PMID 33961781]; ATP2B4 (BioGRID) [PMID 33961781]; CELSR2 (BioGRID) [PMID 33961781]; GBF1 (BioGRID) [PMID 33961781]; NPTN (BioGRID) [PMID 33961781]; PRKAR1B (BioGRID) [PMID 33961781]; SRC (BioGRID) [PMID 33961781]; ZYX (BioGRID) [PMID 33961781].